GO term: zinc ion import into Golgi lumen
Species: Rattus norvegicus
Database: Gene Ontology annotations
Description: The directed import of zinc(2+) from the cytosol across the Golgi membrane into the Golgi lumen.
Identifier: GO:1904257
Synonyms: cytosol to Golgi apparatus zinc transport; zinc II ion import across Golgi membrane; zinc ion import across Golgi membrane; zinc ion import into Golgi apparatus; zinc(2+) import across Golgi membrane
Parent terms: is a zinc ion import into organelle; is a cytosol to Golgi apparatus transport
Aspect: biological process
Evidence codes: IBA biological aspect of ancestor; IEA electronic annotation; ISO sequence orthology; ISS sequence or structural similarity

Genes annotated directly (3):
- Slc30a5 (solute carrier family 30 member 5): involved in, IBA; IEA; ISO
- Slc30a6 (solute carrier family 30 member 6): involved in, IEA; ISO
- Slc30a7 (solute carrier family 30 member 7): involved in, ISS; IBA; IEA; ISO
